serum response element binding
Canis lupus familiaris, Gene Ontology annotations

Binding to a serum response element (SRE), a short sequence with dyad symmetry found in the promoters of some of the cellular immediate-early genes, regulated by serum.

Identifier: GO:0010736
Parent terms: is a RNA polymerase II cis-regulatory region sequence-specific DNA binding
Aspect: molecular function
Evidence codes: IBA biological aspect of ancestor; IEA electronic annotation

Genes annotated directly (1):
- SRF (serum response factor): enables, IBA; IEA
